Cell type: Myeloid cell, Pancreas
Species: Mus musculus
Database: CellMarker 2.0
Cell Ontology: CL:0000763
Papers: Loss of Rnf43 Accelerates Kras-Mediated Neoplasia and Remodels the Tumor Immune Microenvironment in Pancreatic Adenocarcinoma. Gastroenterology 2022 (PMID 34973294)
Tissue: Pancreas
Condition: normal

Marker genes (2):
- Cd14 (CD14 antigen): experiment (PMID 34973294)
- Cd68 (CD68 antigen): experiment (PMID 34973294)
